GO term: presynaptic dense core vesicle exocytosis
Species: Rattus norvegicus
Database: Gene Ontology annotations
Description: The secretion of molecules (e.g. neuropeptides and neuromodulators such as serotonin and dopamine) contained within a membrane-bounced dense in response to increased presynaptic cytosolic calcium levels.
Identifier: GO:0099525
Parent terms: is a calcium ion-regulated exocytosis of neurotransmitter; is a neuronal dense core vesicle exocytosis
Aspect: biological process
Evidence codes: IBA biological aspect of ancestor; ISO sequence orthology

Genes annotated directly (3):
- Stxbp1 (syntaxin binding protein 1): involved in, IBA
- Stxbp2 (syntaxin binding protein 2): involved in, IBA
- Stxbp3 (syntaxin binding protein 3): involved in, IBA

Genes annotated directly: involved in, ISO (4):
- Cadps (calcium dependent secretion activator)
- Snap25 (synaptosome associated protein 25)
- Syt10 (synaptotagmin 10)
- Rims1 (regulating synaptic membrane exocytosis 1)
